Kinase: RIOK1 (RIO kinase 1)
Species: Homo sapiens
Database: KEA3, prePPI library
Content: binding partners predicted by PrePPI

Interacting proteins (235):
COPB2, PLS3, CSNK1D, DDX46, DNAJC2, ELAVL1, LYAR, HSPH1, CDK8, PRKCI, SMC3, TGFBR1, RAD23B, PSMD1, CHUK, G3BP1, ATM, CIP2A, RPL17, HDAC1, PTK2, GRB2, GABPB1, DBR1, EIF5B,
SRSF7, RPS6KA6, CHEK2, CDC23, YES1, CDK1, LSG1, DDX20, CCNC, OXSR1, CUL4A, TRAF6, CTNNB1, CRK, PDPK1, RBFOX2, UBE2D2, YEATS4, RB1, EGFR, DDX5, CSNK2B, CUL2, PPP1R12A, SSB,
DDX1, PRPF40A, PRKCQ, ANKRD49, FBXO6, SRC, MAPKAPK5, INTS2, EIF3A, SRPK2, STK24, CPSF6, RBL1, YWHAG, UBC, GSK3B, MRTO4, TRRAP, CCNE1, NDUFA9, PRKAA1, CCNG1, PPP1CC, UBL4A, PRKCA,
CUL3, TARS1, CDK5R1, VRK1, DAPK3, PPP2R5C, DDX27, PAICS, TADA2A, PRKACB, MAPK1, ANKRD13C, NTRK1, FAM177A1, HTATSF1, RPS6KB1, MAPK6, C1QBP, ULK1, PAK2, MED23, DDX6, EXOSC3, NAP1L1, CHEK1,
EIF4A3, NLK, PCNA, MED20, SUB1, POLR1C, PPP2R5A, SUPT16H, PFAS, DHX15, HSPA9, TBP, CCNK, APP, HNRNPK, HNRNPH1, HDAC2, MAPK3, GRK5, RPS2, PTPN2, ELP1, DDX47, HSPA5, GAR1,
BUB1B, MAP3K7, ILK, CUL1, EZR, CAND1, RIOK2, PRMT5, PLK1, PRP4K, HSPA8, RPS6KA3, SRP72, STK26, MAP2K1, CCNB1, GMPS, POC1A, SGK3, TINAGL1, CLK2, CDC5L, BYSL, DDX31, MAGOH,
DYRK1A, SUMO1, MMS19, SNRPD1, YWHAH, SCYL2, CDK9, SIRT1, MYC, FBL, CCNB2, SRPK1, SMARCA4, CSNK2A3, SUMO2, STK4, PAN2, SPOP, CSNK2A2, GTF2B, HNRNPR, NUCLEOLIN, CSNK2A1, USP7, DDX21,
TRAF2, DNAJC21, WDR77, DDX52, XPO1, PRKCH, SRSF3, CDK2, SRSF1, TOPBP1, CCNYL1, YWHAE, HSP90AA1, SNW1, RIPK1, CSNK1E, STK25, PRKACA, YWHAZ, RPL6, CSNK1A1, CDK5, TAF5, BRAF, HSPA4,
TRIB3, AKT1, YWHAB, SLF1, TCP1, CCNY, ULK2, SMURF1, CCNA2, LSM1, YWHAQ, EIF1AX, LIMK1, DHX9, AURKA, SFN, EIF2S3, SSRP1, BARD1, HSPA4L, HACE1, NFKB1, TSR1, MAP3K3, SPOPL,
MTOR, MED4, TRAF3, HSP90AB1, KARS1, ROCK1, DDX55, EMC2, PLPPR1, MAPK14
